Organism: Homo sapiens
Source: Harmonizome dataset GO Biological Process Annotations 2015
Set type: biological process

Genes (8):
CEP41, CFAP20, TPGS1, TTLL1, TTLL4, TTLL5, TTLL6, TTLL7

Gene set: protein polyglutamylation
The addition of one or more alpha-linked glutamyl units to the gamma carboxyl group of peptidyl-glutamic acid. (Gene Ontology, GO_0018095)
Link: http://amigo.geneontology.org/amigo/term/GO:0018095
